C-5 methylation of cytosine (GO:0090116)
Mus musculus, miEAA, GO Annotations indirect mature

microRNAs (15):
mmu-miR-361-5p, mmu-miR-124-3p, mmu-miR-29b-3p, mmu-miR-759, mmu-miR-7b-5p, mmu-miR-29a-3p, mmu-miR-143-5p, mmu-miR-532-5p, mmu-miR-3074-1-3p, mmu-miR-17-5p, mmu-miR-541-5p, mmu-miR-511-5p, mmu-miR-143-3p, mmu-miR-495-3p, mmu-miR-370-3p
